PRDM16 (PR/SET domain 16)
Homo sapiens, ChEA3 tissue library, liver

Content: genes co-expressed with the factor in samples of this tissue

Co-expressed genes (300):
ADAM2, CENPVL3, RP11-350D17.3, ITPKA, AREG, CBX4, IGF2, SESN2, DCAF12L1, TBC1D16, SOX4, ARID3A, RP11-666A20.3, DEFA9P, TRIB3, LMTK3, RP11-363G10.3, TM9SF4, POM121L2, FMOD, PCDHA2, CYP1A1, RP11-393M18.5, PLCXD1, ROBO1,
ABCC10, ADRA1D, PCDHA11, PTPRF, ADM2, HKDC1, CLDN6, PCDHA7, RP11-476I15.6, BRSK2, CPD, PVR, PLEKHG6, HIF3A, PLAGL2, CASK, UNC5B, NECTIN2, RP5-1187M17.10, GUCY2D, C1QL2, KIF5C, GPC6, FOXP4, NSUN7,
PGAP6, AC006026.12, PRMT2IP, PCDHA14, PDE9A, CADM4, CMTM4, HCN4, UCP1, TCAF1P1, CENPVL1, RP11-141O19.1, ALPK3, MAP2K1P1, CD276, IGSF3, RPAP1, PRR23D2, HK2, GOLM1, GYG2, ATP1A1, CARD10, DAGLA, PCDHB5,
ZNF423, BNIP5, ARHGEF18, MTCO3P7, PRSS16, ESRP1, GFPT1, VANGL2, SREBF2, CCNJ, SSXP10, ARHGEF16, EFNA2, PACSIN2, VAT1, RNASEH1P1, USP11, KIF1A, PRR23D1, SPINT1, MED15P8, TRPV6, RP11-116O11.2, EPHB4, TNFRSF10B,
FAM219A, SBK1, RP11-267M23.7, SOCS3, PCDHAC1, ZNF204P, VIL1, KIF1C, CTNND2, LCN9, IGF2BP1, DUSP15, DMRTC1B, AC104650.1, TGM2, PCDHA12, LPAR2, ARHGEF5, TUBB2B, MEX3D, FGFR4, TYRO3, REM2, PCDHB2, OR10S1,
CCDC8, NRSN2, SLC29A2, MARS1, MARVELD3, EBF4, MIDN, AC105402.2, FZD5, CDC42BPG, ATXN2L, CHAC1, DDOST, PRSS8, PCDHA10, EPPK1, STX3, ADGRL1, ATXN7L3, CDK16, FEV, EPCAM, FOXQ1, AHCY, RBM11,
DIPK1B, DNM2, CLGN, MIDEAS, ITM2C, HIC2, RALYL, NCK2, ACAP3, KDM5C, CHPF, RP11-119H12.4, BMF, CC2D1A, LSS, CRYBG2, XPO5, STC2, TNIK, ITPKC, PHETA1, ADGRF2P, CDX2, BCAM, CALR,
SLC8A2, CDC42EP1, GOLGA2P7, CTPS2, DGCR2, SNCAIP, MIER2, DAPK3, GLB1, CARM1, RP13-766D20.1, GANAB, SALL2, NEFM, IWS1, DPP3, DUSP9, CNNM4, MTNR1A, ACLY, RPRM, GATA4, SPANXN3, SPATC1L, ISX,
RRBP1, RP11-66B24.3, SALL4, CSNK1D, KIAA0319L, NEDD4L, SOS1, CIC, NRG3, SRSF12, RAB11FIP4, SMARCB1, MOGS, ASB12, OPRK1, RP11-561C5.1, MAN2B1, RP11-544M22.13, CDC50B, SPINK1, CRB3, LRIG3, SCAMP4, SPSB1, GLP1R,
FZD8, INAVA, PTPN23, SLC9D1, AC008132.14, AP3D1, HEPH, DHCR7, HOOK2, BMS1P10, GDF15, INSM1, KLB, PKDCC, ASXL1, HS6ST2, LRCH2, CAMSAP3, CDS1, FLNC, LRRC1, SPRING1, DHX38, SLC18B1, RP1-127B20.4,
CTNNB1, BCAR1, RP11-726G23.12, LEMD2, SOX8, MANBA, RNF224, COL4A6, APBB1, SMIM10L2B, SYNGR3, PACS2, PRKCSH, PSKH1, ZNF391, IGF2R, EDA, ZBED4, IL1RAPL1, CLIP2, SLC29A4, RP11-478C6.1, DDIT3, DLGAP1, USP22,
GAL3ST3, CD24, STK35, LRP10, MAGED4B, APLP2, CRACD, ISYNA1, EPS8L2, CIB2, RAB3C, ZNF764, FAM241B, PAQR8, LHFPL2, TUBB3, RPN2, DEUP1, ZBTB42, DKKL1, CCDC120, ROBO2, LIMK2, GNB2, NPPB
